integrin alpha4-beta7 complex (GO:0034669)
Homo sapiens, miEAA, GO Annotations indirect mature

microRNAs (1):
- hsa-miR-30c-5p
